psoriasis 15
Homo sapiens, Rat Genome Database disease ontology annotations

A psoriasis characterized by pustular psoriasis that has material basis in heterozygous mutation in the AP1S3 gene on chromosome 2q36.1.

Identifier: DOID:0111281
Synonyms: AP1S3-RELATED CONDITION; PSORS15
Parent terms: is a psoriasis
Evidence codes: IAGP association of genotype and phenotype

Genes annotated directly (1):
- AP1S3 (adaptor related protein complex 1 subunit sigma 3): IAGP from ClinVar; IAGP from ClinVar PMID:25741868 | susceptibility, IAGP from OMIM
